# MP:0002014 increased papilloma incidence

Organism: Mus musculus
Source: Enrichr library MGI Mammalian Phenotype 2017
Set type: genes associated with a phenotype

Genes (10):
Cdkn2a, Fhit, Kit, Klf10, Kras, Mmp8, Pdcd4, Rint1, Stag1, Xpa
